GO term: mitochondrial citrate transmembrane transport
Species: Sus scrofa
Database: Gene Ontology annotations
Description: The directed movement of citrate, 2-hydroxy-1,2,3-propanetricarboxylate, into or out of a mitochondrial matrix.
Identifier: GO:0006843
Parent terms: is a citrate transport; is a mitochondrial tricarboxylic acid transmembrane transport
Aspect: biological process
Evidence codes: IBA biological aspect of ancestor

Genes annotated directly (1):
- SLC25A1 (solute carrier family 25 member 1): involved in, IBA
